regulation of protein complex assembly (GO:0043254)
Caenorhabditis elegans, WormEnrichr library Coexpression Predicted GO Biological Process 2018

Set type: genes predicted for the term from their co-expression with genes already linked to it

Genes (200):
abcf-3, acly-2, agef-1, algn-8, alkb-8, aman-2, apc-17, app-1, atl-1, cand-1, cars-1, catp-6, cdc-48.2, ced-7, cept-2, chc-1, clh-5, clh-6, clk-2, cmtr-1, cogc-1, cogc-3, cogc-4, copa-1, copd-1,
copg-1, coq-8, cpsf-1, cra-1, crml-1, cua-1, cul-3, dagl-2, ddb-1, ddl-3, depd-5, dhc-1, dhhc-8, dis-3, disl-2, dna-2, drp-1, dyci-1, ears-1, eat-3, eel-1, eelo-2, egl-45, ego-1, ego-2,
elpc-1, epg-3, epg-5, erfa-3, F22G12.4, F25G6.9, F26F2.7, F44E7.4, F46B6.6, farl-11, fars-1, fbxl-3, fln-1, fzo-1, gap-3, gcn-1, gcn-2, gex-3, glp-1, gly-3, gmps-1, golg-2, gop-1, gsy-1, hecd-1,
hgap-2, him-1, hrde-1, htp-3, iars-1, iars-2, ints-1, ints-2, K12D12.5, kars-1, let-363, let-711, letm-1, lpd-3, luc-7L3, marc-6, mars-1, mel-28, met-2, mlst-8, mre-11, mrp-7, msh-6, mut-14, mut-7,
nmy-2, nos-1, npp-10, npp-14, npp-15, npp-21, npp-3, npp-6, npp-9, nra-2, nsun-2, nuo-5, ocrl-1, odr-8, pad-1, par-4, parg-1, pezo-1, phka-1, pifk-1A, pigk-1, pmr-1, pold-1, pole-1, polq-1,
ppgn-1, ppk-3, prg-1, prmt-5, psme-4, qns-1, R05D3.12, R06F6.8, rde-1, rde-12, rga-3, rha-2, rme-8, rod-1, rpn-1, rpn-2, rpn-5, rrf-3, rtel-1, sart-3, scc-3, sdha-2, sec-16A.1, sec-31, sec-8,
sel-2, sep-1, skih-2, smc-4, smgl-1, snf-6, sqv-6, T05H10.1, tars-1, tat-3, tat-5, tbc-9, tbcd-1, tftc-1, thoc-1, toe-1, top-3B, tpp-2, tra-2, trpp-8, trr-1, ttc-7, uba-1, uba-2, ubr-1,
ufd-3, uso-1, vacl-14, vars-1, vha-7, vps-11, vps-13D, vps-15, vps-16, vps-18, vps-35, vps-54, wrn-1, wve-1, xpd-1, xpo-3, Y45F10D.7, Y48C3A.20, Y53C12B.1, Y54E10A.11, Y54E2A.4, Y59C2A.2, znfx-1, zyg-8, zyg-9
